# Fetal Development-L2-Muscle-Megakaryocytes

Organism: Homo sapiens
Source: Enrichr library Azimuth 2023
Set type: marker genes of a cell type
Resource: https://azimuth.hubmapconsortium.org/

Genes (9):
- GLYATL1P1 (glycine-N-acyltransferase like 1 pseudogene 1)
- GTF2H2C (GTF2H2 family member C)
- LY6G6F (lymphocyte antigen 6 family member G6F)
- MST1R (macrophage stimulating 1 receptor)
- RP11-1006G14.2
- RP11-469M7.1
- RP11-689K5.3
- SLAMF6 (SLAM family member 6)
- TREML2 (triggering receptor expressed on myeloid cells like 2)
